Organism: Homo sapiens
Source: Enrichr library lncHUB lncRNA Co-Expression
Set type: genes whose expression correlates most with the named gene across public RNA-seq samples
Resource: https://amp.pharm.mssm.edu/lnchub/

Genes (100):
- RC3H1 (ring finger and CCCH-type domains 1)
- CHD9 (chromodomain helicase DNA binding protein 9)
- ELK4 (ETS transcription factor ELK4)
- TYW5 (tRNA-yW synthesizing protein 5)
- SMG1 (SMG1 nonsense mediated mRNA decay associated PI3K related kinase)
- VPS13C (vacuolar protein sorting 13 homolog C)
- ANKRD44 (ankyrin repeat domain 44)
- ANKRD36C (ankyrin repeat domain 36C)
- INO80D (INO80 complex subunit D)
- AGO3 (argonaute RISC catalytic component 3)
- MAP3K2 (mitogen-activated protein kinase kinase kinase 2)
- N4BP2L2 (NEDD4 binding protein 2 like 2)
- HELZ (helicase with zinc finger)
- ZNF124 (zinc finger protein 124)
- GPR18 (G protein-coupled receptor 18)
- UBN2 (ubinuclein 2)
- PRSS48 (serine protease 48)
- ZNF852 (zinc finger protein 852)
- NKTR (natural killer cell triggering receptor)
- NOTCH2NLA (notch 2 N-terminal like A)
- ZNF141 (zinc finger protein 141)
- ANKRD36B (ankyrin repeat domain 36B)
- BTBD18 (BTB domain containing 18)
- SPDYE2B (speedy/RINGO cell cycle regulator family member E2B)
- SHPRH (SNF2 histone linker PHD RING helicase)
- KMT2C (lysine methyltransferase 2C)
- LCOR (ligand dependent nuclear receptor corepressor)
- BAZ2B (bromodomain adjacent to zinc finger domain 2B)
- ARID2 (AT-rich interaction domain 2)
- POU5F2 (POU domain class 5, transcription factor 2)
- SUMO4 (small ubiquitin like modifier 4)
- ZNF717 (zinc finger protein 717)
- SPDYE16 (speedy/RINGO cell cycle regulator family member E16)
- BRWD1 (bromodomain and WD repeat domain containing 1)
- ZNF808 (zinc finger protein 808)
- ZNF518A (zinc finger protein 518A)
- TAS2R30 (taste 2 receptor member 30)
- OR1L6 (olfactory receptor family 1 subfamily L member 6)
- ZNF484 (zinc finger protein 484)
- KIAA0825 (KIAA0825)
- ANKAR (ankyrin and armadillo repeat containing)
- USP45 (ubiquitin specific peptidase 45)
- SPATA31G1 (SPATA31 subfamily G member 1)
- JMJD1C (jumonji domain containing 1C)
- USF3 (upstream transcription factor family member 3)
- TAS2R3 (taste 2 receptor member 3)
- TNRC6B (trinucleotide repeat containing adaptor 6B)
- ETDC (embryonic testis differentiation homolog C)
- TAS2R4 (taste 2 receptor member 4)
- TAS2R13 (taste 2 receptor member 13)
- PHC3 (polyhomeotic homolog 3)
- BDP1 (BDP1 general transcription factor IIIB subunit)
- GCNT7 (glucosaminyl (N-acetyl) transferase family member 7)
- ZNF451 (zinc finger protein 451)
- ZNF81 (zinc finger protein 81)
- TAS2R19 (taste 2 receptor member 19)
- TAS2R46 (taste 2 receptor member 46)
- SREK1 (splicing regulatory glutamic acid and lysine rich protein 1)
- TET2 (tet methylcytosine dioxygenase 2)
- WDPCP (WD repeat containing planar cell polarity effector)
- MYSM1 (Myb like, SWIRM and MPN domains 1)
- OCLM
- HAPSTR1 (HUWE1 associated protein modifying stress responses)
- SPDYE1 (speedy/RINGO cell cycle regulator family member E1)
- ANKRD61 (ankyrin repeat domain 61)
- BIRC6 (baculoviral IAP repeat containing 6)
- ANKRD36 (ankyrin repeat domain 36)
- LNPEP (leucyl and cystinyl aminopeptidase)
- C11orf65 (chromosome 11 open reading frame 65)
- GPR52 (G protein-coupled receptor 52)
- PBOV1 (prostate and breast cancer overexpressed 1)
- TAS2R31 (taste 2 receptor member 31)
- ZNF782 (zinc finger protein 782)
- GPR82 (G protein-coupled receptor 82)
- ALMS1 (ALMS1 centrosome and basal body associated protein)
- ATAD2B (ATPase family AAA domain containing 2B)
- MBD5 (methyl-CpG binding domain protein 5)
- ZBTB37 (zinc finger and BTB domain containing 37)
- CDR1 (cerebellar degeneration related 1)
- KCNRG (potassium channel regulator)
- REL (REL proto-oncogene, NF-kB subunit)
- TAS2R50 (taste 2 receptor member 50)
- TAS2R43 (taste 2 receptor member 43)
- CPLANE1 (ciliogenesis and planar polarity effector complex subunit 1)
- VPS13B (vacuolar protein sorting 13 homolog B)
- TRIM13 (tripartite motif containing 13)
- ZNF460 (zinc finger protein 460)
- BLTP1 (bridge-like lipid transfer protein family member 1)
- ARID1B (AT-rich interaction domain 1B)
- PUS7L (pseudouridine synthase 7 like)
- ZNF407 (zinc finger protein 407)
- TAS2R20 (taste 2 receptor member 20)
- SPDYE2 (speedy/RINGO cell cycle regulator family member E2)
- SPDYE5 (speedy/RINGO cell cycle regulator family member E5)
- ADAM20 (ADAM metallopeptidase domain 20)
- WDR74 (WD repeat domain 74)
- CCDC7 (coiled-coil domain containing 7)
- GDAP2 (ganglioside induced differentiation associated protein 2)
- NFAT5 (nuclear factor of activated T cells 5)
- ZNF891 (zinc finger protein 891)

Set: ATG10-AS1
